Gene set: Tonsil-L2-NKp44+ ILC3
Species: Homo sapiens
Database: Enrichr library Azimuth 2023
Set type: marker genes of a cell type
Resource: https://azimuth.hubmapconsortium.org/

Genes (9):
FCER1G LINC00298 XCL1 SH2D1B IL23R LINGO4 C1orf141 RORC XCL2
